endocytosis: normal
Nakaseomyces glabratus CBS 138, Candida Genome Database phenotype annotations

The uptake and delivery of external materials or membrane constituents by the invagination of a small region of the plasma membrane to form a new membrane-bounded vesicle.

Genes whose perturbation gives this phenotype (1):
- VPS34 (phosphatidylinositol 3-kinase VPS34): null, haploid, classical genetics PMID:37490387
